# Marfan syndrome

Organism: Homo sapiens
Source: GenCC gene-disease validity submissions

Genes (1):
- FBN1 (fibrillin 1): definitive (autosomal dominant, Ambry Genetics); definitive (autosomal dominant, ClinGen) PMID:1852208 PMID:7611299; strong (autosomal dominant, Genomics England PanelApp); strong (autosomal dominant, Labcorp Genetics (formerly Invitae)) PMID:7762551 PMID:17657824; 3 more

Identifier: MONDO:0007947
